# phosphatidylethanolamine acyl-chain remodeling

Organism: Homo sapiens
Source: Harmonizome dataset GO Biological Process Annotations 2015
Set type: biological process

Remodeling the acyl chains of phosphatidylethanolamine, through sequential deacylation and re-acylation reactions, to generate phosphatidylethanolamine containing different types of fatty acid acyl chains. (Gene Ontology, GO_0036152)

Genes (22):
- PLBD1 (phospholipase B domain containing 1)
- PLAAT3 (phospholipase A and acyltransferase 3)
- PLA2G2E (phospholipase A2 group IIE)
- MBOAT2 (membrane bound glycerophospholipid O-acyltransferase 2)
- PLA2G4C (phospholipase A2 group IVC)
- MBOAT1 (membrane bound glycerophospholipid O-acyltransferase 1)
- PLA2G12A (phospholipase A2 group XIIA)
- PLA2G3 (phospholipase A2 group III)
- PLA2G2A (phospholipase A2 group IIA)
- LPCAT3 (lysophosphatidylcholine acyltransferase 3)
- PLA2G5 (phospholipase A2 group V)
- PLA2G4D (phospholipase A2 group IVD)
- PLA2G6 (phospholipase A2 group VI)
- PNPLA8 (patatin like domain 8, phospholipase A2)
- PLA2G10 (phospholipase A2 group X)
- PLA2G1B (phospholipase A2 group IB)
- PLA2G2D (phospholipase A2 group IID)
- PLA2G4A (phospholipase A2 group IVA)
- PLA2G4E (phospholipase A2 group IVE)
- LPCAT4 (lysophosphatidylcholine acyltransferase 4)
- PLA2G4F (phospholipase A2 group IVF)
- PLA2G2F (phospholipase A2 group IIF)

Link: http://amigo.geneontology.org/amigo/term/GO:0036152
